Organism: Homo sapiens
Source: Harmonizome dataset HMDB Metabolites of Enzymes
Set type: metabolite
Association: protein-metabolite associations by manual literature curation
Measurement: association by literature curation

Genes (34):
PNLIP, LIPC, PLB1, APOC3, APOA1, PNLIPRP2, LIPA, LPL, CEL, DGAT1, DGAT2, LIPE, CD36, PNPLA3, CPT2, P4HB, APOB, MTTP, CPT1A, CPT1B, MOGAT3, APOA4, PNPLA4, APOE, APOA5,
SLC27A1, PNLIPRP1, MOGAT2, LIPF, LIPG, CETP, CES1, MGLL, MOGAT1

Gene set: TG(20:1(11Z)/22:6(4Z,7Z,10Z,13Z,16Z,19Z)/20:5(5Z,8Z,11Z,14Z,17Z))
Link: http://www.hmdb.ca/metabolites/HMDB50847
